Gene list: contents
Species: Homo sapiens
Database: Harmonizome dataset GeneRIF Biological Term Annotations
Set type: biological term
Association: gene-biological term associations from literature-supported statements describing functions of genes
Measurement: association by literature curation

Genes (59):
FGF2, PGR, PRM1, PLA2G2A, IGF1R, SLC2A4, UGDH, SLC6A4, ITGAV, HMGB1, VHL, VEGFA, TAC1, CXCL8, TTN, GNLY, ATP2A1, GH1, CDK4, ALB, ITGA2B, RNASE3, BID, SRC, ADM,
TNFRSF8, FNDC5, AQP10, UCP2, EPX, HGF, GP1BA, SF1, CFL1, PNLIP, TNF, CX3CR1, C3, BDNF, IL6, IGF1, CTSB, HSPB1, IL33R, KRT18, ESR1, PRM2, SAT1, AKT2, HSP90AA1,
ACTB, CCND2, TNFRSF1A, CASP3, PPARG, MMP2, MMP9, ATP2B1, SRA1
